positive regulation of synaptic assembly at neuromuscular junction
Danio rerio, Gene Ontology annotations

Any process that activates or increases the frequency, rate or extent of synaptic assembly at neuromuscular junction.

Identifier: GO:0045887
Synonyms: up regulation of synaptic growth at neuromuscular junction; up-regulation of synaptic growth at neuromuscular junction; upregulation of synaptic growth at neuromuscular junction
Parent terms: is a regulation of synaptic assembly at neuromuscular junction; is a positive regulation of developmental growth; is a positive regulation of synapse assembly; is a positive regulation of neuromuscular junction development
Regulates: positively regulates synaptic assembly at neuromuscular junction
Aspect: biological process
Evidence codes: IMP mutant phenotype

Genes annotated directly (1):
- tncb (tenascin Cb): acts upstream of or within, IMP PMID:21443931
